Capra caucasica: curated Gene Ontology annotations
Source: UniProt-GOA
Evidence codes: ISS sequence or structural similarity

mitochondrial inner membrane (cellular component, GO:0005743)
- MT-CYB (Cytochrome b): located in, ISS
